urinary bladder cancer
Danio rerio, Alliance of Genome Resources disease annotations

An urinary system cancer that results in malignant growth located in the urinary bladder.

Identifier: DOID:11054
Synonyms: bladder cancer; bladder cancers; cancer of bladder; cancer of the bladder; malignant tumor of urinary bladder; tumor of the bladder
Parent terms: is a urinary system cancer; is a Urinary Bladder Neoplasm
Child terms with annotated genes: bladder carcinoma (8)
Evidence codes: IEA electronic annotation

Associated genes (240):
- akt1: marker via orthology, IEA based on AKT1 (Hsa)
- alox12: marker via orthology, IEA based on ALOX12 (Hsa)
- amacr: implicated via orthology, IEA based on AMACR (Hsa)
- apex1: implicated via orthology, IEA based on APEX1 (Hsa)
- areg: marker via orthology, IEA based on AREG (Hsa)
- aurka: marker via orthology, IEA based on AURKA (Hsa)
- axin1: implicated via orthology, IEA based on AXIN1 (Hsa)
- baxa: marker via orthology, IEA based on BAX (Hsa)
- baxb: marker via orthology, IEA based on BAX (Hsa)
- bcl2a: implicated via orthology, IEA based on BCL2 (Hsa) | marker via orthology, IEA based on BCL2 (Hsa)
- bcl2b: marker via orthology, IEA based on BCL2 (Hsa) | implicated via orthology, IEA based on BCL2 (Hsa)
- bcl2l1: marker via orthology, IEA based on BCL2L1 (Hsa)
- birc5a: marker via orthology, IEA based on BIRC5 (Hsa)
- birc5b: marker via orthology, IEA based on BIRC5 (Hsa)
- btr06: implicated via orthology, IEA based on TRIM29 (Hsa)
- btr09: implicated via orthology, IEA based on TRIM29 (Hsa)
- btr12: implicated via orthology, IEA based on TRIM29 (Hsa)
- btr16: implicated via orthology, IEA based on TRIM29 (Hsa)
- btr22: implicated via orthology, IEA based on TRIM29 (Hsa)
- btr23: implicated via orthology, IEA based on TRIM29 (Hsa)
- btr25: implicated via orthology, IEA based on TRIM29 (Hsa)
- btr26: implicated via orthology, IEA based on TRIM29 (Hsa)
- btr29: implicated via orthology, IEA based on TRIM29 (Hsa)
- btr30: implicated via orthology, IEA based on TRIM29 (Hsa)
- btr33: implicated via orthology, IEA based on TRIM29 (Hsa)
- ca9: marker via orthology, IEA based on CA9 (Hsa)
- casp3a: marker via orthology, IEA based on CASP3 (Hsa)
- casp3b: marker via orthology, IEA based on CASP3 (Hsa)
- casp9: implicated via orthology, IEA based on CASP9 (Hsa)
- cav1: marker via orthology, IEA based on CAV1 (Hsa)
- cbx7a: marker via orthology, IEA based on CBX7 (Hsa)
- cbx7b: marker via orthology, IEA based on CBX7 (Hsa)
- ccnd1: marker via orthology, IEA based on CCND1 (Hsa)
- ccnd3: marker via orthology, IEA based on CCND3 (Hsa)
- ccne1: marker via orthology, IEA based on CCNE1 (Hsa)
- ccng1: marker via orthology, IEA based on CCNG1 (Hsa)
- cd44a: marker via orthology, IEA based on CD44 (Hsa)
- cd44b: marker via orthology, IEA based on CD44 (Hsa)
- cd82a: marker via orthology, IEA based on CD82 (Hsa)
- cd82b: marker via orthology, IEA based on CD82 (Hsa)
- cd9a: marker via orthology, IEA based on CD9 (Hsa)
- cd9b: marker via orthology, IEA based on CD9 (Hsa)
- cdc25b: marker via orthology, IEA based on CDC25B (Hsa)
- cdh1: marker via orthology, IEA based on Cdh1 (Rno); IEA based on CDH1 (Hsa)
- cdh13: implicated via orthology, IEA based on CDH13 (Hsa)
- cdh28: marker via orthology, IEA based on Cdh1 (Rno)
- cdh31: marker via orthology, IEA based on Cdh1 (Rno)
- cdk1: implicated via orthology, IEA based on CDK1 (Hsa)
- cdk4: implicated via orthology, IEA based on CDK4 (Hsa) | marker via orthology, IEA based on Cdk4 (Rno)
- cdkn1ba (cyclin dependent kinase inhibitor 1Ba): marker via orthology, IEA based on CDKN1B (Hsa)
- cdkn1bb: marker via orthology, IEA based on CDKN1B (Hsa)
- cdkn2: implicated via orthology, IEA based on CDKN2B (Hsa) | marker via orthology, IEA based on CDKN2A (Hsa)
- chek2: marker via orthology, IEA based on Chek2 (Rno) | implicated via orthology, IEA based on CHEK2 (Hsa)
- col6a3: marker via orthology, IEA based on COL6A3 (Hsa)
- comta: marker via orthology, IEA based on COMT (Hsa)
- comtb: marker via orthology, IEA based on COMT (Hsa)
- ctnna1 (catenin alpha 1): marker via orthology, IEA based on CTNNA1 (Hsa)
- ctnnb1: marker via orthology, IEA based on CTNNB1 (Hsa) | implicated via orthology, IEA based on Ctnnb1 (Mmu)
- ctnnb2: marker via orthology, IEA based on CTNNB1 (Hsa) | implicated via orthology, IEA based on Ctnnb1 (Mmu)
- ctsba: marker via orthology, IEA based on CTSB (Hsa)
- ctsbb: marker via orthology, IEA based on CTSB (Hsa)
- cxcr2: implicated via orthology, IEA based on CXCR2 (Hsa)
- cyp1a: marker via orthology, IEA based on CYP1A1 (Hsa)
- cyp1b1: marker via orthology, IEA based on CYP1B1 (Hsa)
- cyp2y3: implicated via orthology, IEA based on CYP2C9 (Hsa)
- dapk1: implicated via orthology, IEA based on DAPK1 (Hsa)
- dnmt1: marker via orthology, IEA based on DNMT1 (Hsa)
- dre-mir-152: marker via orthology, IEA based on MIR152 (Hsa)
- dusp1: marker via orthology, IEA based on DUSP1 (Hsa)
- e2f1: marker via orthology, IEA based on E2F1 (Hsa)
- eef1e1: marker via orthology, IEA based on EEF1E1 (Hsa)
- egfra: marker via orthology, IEA based on EGFR (Hsa)
- egfrb: marker via orthology, IEA based on EGFR (Hsa)
- eno2 (enolase 2): marker via orthology, IEA based on ENO2 (Hsa)
- ephx1: implicated via orthology, IEA based on EPHX1 (Hsa)
- ephx5: implicated via orthology, IEA based on EPHX1 (Hsa)
- erbb2: implicated via orthology, IEA based on ERBB2 (Hsa) | marker via orthology, IEA based on ERBB2 (Hsa)
- erbb3a (erb-b2 receptor tyrosine kinase 3a): marker via orthology, IEA based on ERBB3 (Hsa)
- erbb3b: marker via orthology, IEA based on ERBB3 (Hsa)
- erbb4a: marker via orthology, IEA based on ERBB4 (Hsa)
- erbb4b: marker via orthology, IEA based on ERBB4 (Hsa)
- ercc2: implicated via orthology, IEA based on ERCC2 (Hsa)
- esr2a: marker via orthology, IEA based on ESR2 (Hsa)
- esr2b: marker via orthology, IEA based on ESR2 (Hsa)
- ezh2: marker via orthology, IEA based on EZH2 (Hsa)
- f2: marker via orthology, IEA based on F2 (Hsa)
- fanca: implicated via orthology, IEA based on FANCA (Hsa)
- fas: implicated via orthology, IEA based on FAS (Hsa)
- faslg: implicated via orthology, IEA based on FASLG (Hsa)
- fgf1a (fibroblast growth factor 1a): implicated via orthology, IEA based on FGF1 (Hsa)
- fgf1b: implicated via orthology, IEA based on FGF1 (Hsa)
- fgf2: implicated via orthology, IEA based on FGF2 (Hsa)
- fgfr2: implicated via orthology, IEA based on FGFR2 (Hsa)
- fgfr3: implicated via orthology, IEA based on FGFR3 (Hsa)
- fhit (fragile histidine triad diadenosine triphosphatase): implicated via orthology, IEA based on FHIT (Hsa)
- fn1a: marker via orthology, IEA based on FN1 (Hsa)
- fn1b: marker via orthology, IEA based on FN1 (Hsa)
- ftr82: implicated via orthology, IEA based on TRIM29 (Hsa)
- ftr83: implicated via orthology, IEA based on TRIM29 (Hsa)
- gstm.1: implicated via orthology, IEA based on GSTM1 (Hsa)
- gstm.2: implicated via orthology, IEA based on GSTM1 (Hsa)
- gstp1.1: implicated via orthology, IEA based on GSTP1 (Hsa) | marker via orthology, IEA based on Gstp1 (Rno)
- gstp1.2: implicated via orthology, IEA based on GSTP1 (Hsa) | marker via orthology, IEA based on Gstp1 (Rno)
- gstt1a: implicated via orthology, IEA based on GSTT1 (Hsa)
- gstt1b (glutathione S-transferase theta 1b): implicated via orthology, IEA based on GSTT1 (Hsa)
- hk1: implicated via orthology, IEA based on Hk1 (Rno)
- hmbsa: marker via orthology, IEA based on HMBS (Hsa)
- hmbsb: marker via orthology, IEA based on HMBS (Hsa)
- hrasa: marker via orthology, IEA based on HRAS (Hsa) | implicated via orthology, IEA based on HRAS (Hsa)
- hrasb: implicated via orthology, IEA based on HRAS (Hsa) | marker via orthology, IEA based on HRAS (Hsa)
- hsp70.1: implicated via orthology, IEA based on HSPA1A (Hsa)
- hsp70.3: implicated via orthology, IEA based on HSPA1A (Hsa)
- hsp70l: implicated via orthology, IEA based on HSPA1A (Hsa)
- hspa1b (heat shock protein family A (Hsp70) member 1B): implicated via orthology, IEA based on HSPA1A (Hsa)
- icam3: marker via orthology, IEA based on ICAM1 (Hsa)
- ifng1: marker via orthology, IEA based on IFNG (Hsa)
- ifng1r: marker via orthology, IEA based on IFNG (Hsa)
- igfbp3 (insulin like growth factor binding protein 3): marker via orthology, IEA based on IGFBP3 (Hsa)
- il1b: marker via orthology, IEA based on IL1B (Hsa)
- il1fma: implicated via orthology, IEA based on IL1RN (Hsa)
- jupa: marker via orthology, IEA based on JUP (Hsa)
- jupb: marker via orthology, IEA based on JUP (Hsa)
- kdm4aa: marker via orthology, IEA based on KDM4A (Hsa)
- kdm4ab: marker via orthology, IEA based on KDM4A (Hsa)
- kdm4b (lysine demethylase 4B): marker via orthology, IEA based on KDM4B (Hsa)
- kdm5ba: marker via orthology, IEA based on KDM5B (Hsa)
- kdm5bb: marker via orthology, IEA based on KDM5B (Hsa)
- kdr: marker via orthology, IEA based on KDR (Hsa) | implicated via orthology, IEA based on KDR (Hsa)
- kiss1: marker via orthology, IEA based on KISS1 (Hsa)
- kita: marker via orthology, IEA based on KIT (Hsa)
- kitb: marker via orthology, IEA based on KIT (Hsa)
- kras: implicated via orthology, IEA based on KRAS (Hsa)
- krt5: marker via orthology, IEA based on Krt5 (Rno)
- krt8: marker via orthology, IEA based on Krt5 (Rno)
- map2k4a: implicated via orthology, IEA based on MAP2K4 (Hsa)
- map2k4b (mitogen-activated protein kinase kinase 4b): implicated via orthology, IEA based on MAP2K4 (Hsa)
- mdm2: marker via orthology, IEA based on MDM2 (Hsa)
- mgmt: implicated via orthology, IEA based on MGMT (Hsa)
- mki67: marker via orthology, IEA based on Mki67 (Rno)
- mlh1: marker via orthology, IEA based on MLH1 (Hsa)
- mmp13a.1: marker via orthology, IEA based on MMP13 (Hsa)
- mmp13b (matrix metallopeptidase 13b): marker via orthology, IEA based on MMP13 (Hsa)
- mmp2 (matrix metallopeptidase 2): marker via orthology, IEA based on MMP2 (Hsa)
- mmp9: marker via orthology, IEA based on MMP9 (Hsa)
- mre11a: implicated via orthology, IEA based on MRE11 (Hsa)
- msh2: marker via orthology, IEA based on MSH2 (Hsa) | implicated via orthology, IEA based on MSH2 (Hsa)
- msh6: marker via orthology, IEA based on MSH6 (Hsa)
- mt-cyb: implicated via orthology, IEA based on MT-CYB (Hsa)
- mt-nd2: implicated via orthology, IEA based on MT-ND2 (Hsa)
- mthfr (methylenetetrahydrofolate reductase (NAD(P)H)): implicated via orthology, IEA based on MTHFR (Hsa)
- mtr: implicated via orthology, IEA based on MTR (Hsa)
- muc5d: implicated via orthology, IEA based on MUC5B (Hsa)
- myca: implicated via orthology, IEA based on MYC (Hsa) | marker via orthology, IEA based on MYC (Hsa)
- mycb: implicated via orthology, IEA based on MYC (Hsa) | marker via orthology, IEA based on MYC (Hsa)
- ncstn: implicated via orthology, IEA based on Ncstn (Mmu)
- nme2a: marker via orthology, IEA based on NME2 (Hsa)
- nme2b.1: marker via orthology, IEA based on NME1 (Hsa), NME2 (Hsa)
- nme2b.2: marker via orthology, IEA based on NME2 (Hsa)
- phb1: marker via orthology, IEA based on Phb1 (Rno)
- plaua: implicated via orthology, IEA based on PLAU (Hsa), Plau (Rno) | marker via orthology, IEA based on PLAU (Hsa)
- plaub: marker via orthology, IEA based on PLAU (Hsa) | implicated via orthology, IEA based on PLAU (Hsa), Plau (Rno)
- plk1: marker via orthology, IEA based on PLK1 (Hsa) | implicated via orthology, IEA based on PLK1 (Hsa)
- pmf1: implicated via orthology, IEA based on PMF1 (Hsa)
- pms2: implicated via orthology, IEA based on PMS2 (Hsa)
- pparg: marker via orthology, IEA based on Pparg (Rno)
- prkcaa (protein kinase C, alpha, a): marker via orthology, IEA based on PRKCA (Hsa)
- prkcab: marker via orthology, IEA based on PRKCA (Hsa)
- ptena: marker via orthology, IEA based on PTEN (Hsa) | implicated via orthology, IEA based on PTEN (Hsa), Pten (Mmu)
- ptenb: marker via orthology, IEA based on PTEN (Hsa) | implicated via orthology, IEA based on PTEN (Hsa), Pten (Mmu)
- ptgs2a: implicated via orthology, IEA based on PTGS2 (Hsa) | marker via orthology, IEA based on PTGS2 (Hsa)
- ptgs2b: implicated via orthology, IEA based on PTGS2 (Hsa) | marker via orthology, IEA based on PTGS2 (Hsa)
- ralbp1: marker via orthology, IEA based on RALBP1 (Hsa)
- rassf1: implicated via orthology, IEA based on RASSF1 (Hsa)
- rb1: marker via orthology, IEA based on RB1 (Hsa) | implicated via orthology, IEA based on RB1 (Hsa)
- rela: marker via orthology, IEA based on RELA (Hsa)
- rhoaa: marker via orthology, IEA based on RHOA (Hsa)
- rhoab (ras homolog gene family, member Ab): marker via orthology, IEA based on RHOA (Hsa)
- rhoac: marker via orthology, IEA based on RHOA (Hsa)
- rhocb: marker via orthology, IEA based on RHOA (Hsa)
- rnasel2: marker via orthology, IEA based on ANG (Hsa)
- rnasel3: marker via orthology, IEA based on ANG (Hsa)
- rras: implicated via orthology, IEA based on RAS1 (Sce)
- rras2: implicated via orthology, IEA based on RAS1 (Sce)
- rrm2: marker via orthology, IEA based on RRM2 (Hsa), Rrm2 (Rno)
- runx3: implicated via orthology, IEA based on RUNX3 (Hsa)
- s100b: marker via orthology, IEA based on S100B (Hsa), S100b (Rno)
- serpine1: implicated via orthology, IEA based on SERPINE1 (Hsa)
- si:ch211-247l8.10 (si:ch211-247l8.10): implicated via orthology, IEA based on TRIM29 (Hsa)
- si:ch73-383l1.1 (si:ch73-383l1.1): marker via orthology, IEA based on ERBB4 (Hsa)
- si:dkey-30c15.12: marker via orthology, IEA based on Cdh1 (Rno); IEA based on CDH1 (Hsa)
- si:dkey-46i9.6: implicated via orthology, IEA based on TRIM29 (Hsa)
- si:dkey-78a14.4: implicated via orthology, IEA based on NAT2 (Hsa)
- si:dkey-78a14.5 (si:dkey-78a14.5): implicated via orthology, IEA based on NAT2 (Hsa)
- si:rp71-1f1.5: implicated via orthology, IEA based on NAT2 (Hsa)
- si:zfos-411a11.2 (si:zfos-411a11.2): implicated via orthology, IEA based on CYP2C9 (Hsa)
- slc11a2: implicated via orthology, IEA based on SLC11A1 (Hsa)
- smad4a: marker via orthology, IEA based on SMAD4 (Hsa)
- smad4b: marker via orthology, IEA based on SMAD4 (Hsa)
- socs1a: implicated via orthology, IEA based on SOCS1 (Hsa)
- socs1b (suppressor of cytokine signaling 1b): implicated via orthology, IEA based on SOCS1 (Hsa)
- sod2: marker via orthology, IEA based on SOD2 (Hsa)
- sox4a: implicated via orthology, IEA based on SOX4 (Hsa)
- sox4b: implicated via orthology, IEA based on SOX4 (Hsa)
- sparc: marker via orthology, IEA based on SPARC (Hsa)
- spp1: marker via orthology, IEA based on SPP1 (Hsa)
- srsf9: marker via orthology, IEA based on SRSF9 (Hsa)
- sult1st4: implicated via orthology, IEA based on SULT1A1 (Hsa)
- tert: implicated via orthology, IEA based on TERT (Hsa)
- tgfbr1a: implicated via orthology, IEA based on TGFBR1 (Hsa)
- tgfbr1b: implicated via orthology, IEA based on TGFBR1 (Hsa)
- thbs1a (thrombospondin 1a): marker via orthology, IEA based on THBS1 (Hsa)
- thbs1b: marker via orthology, IEA based on THBS1 (Hsa)
- timp2a: marker via orthology, IEA based on TIMP2 (Hsa)
- timp2b: marker via orthology, IEA based on TIMP2 (Hsa)
- tlr2: implicated via orthology, IEA based on TLR2 (Hsa)
- tnfrsfa: implicated via orthology, IEA based on TNFRSF10A (Hsa)
- top2a (DNA topoisomerase II alpha): marker via orthology, IEA based on TOP2A (Hsa)
- tp53: marker via orthology, IEA based on TP53 (Hsa)
- tp63: marker via orthology, IEA based on TP63 (Hsa)
- tp73 (tumor protein p73): marker via orthology, IEA based on TP73 (Hsa)
- tymp: marker via orthology, IEA based on TYMP (Hsa)
- tyms: implicated via orthology, IEA based on Tyms (Rno)
- ube2ia: marker via orthology, IEA based on UBE2I (Hsa)
- ube2ib: marker via orthology, IEA based on UBE2I (Hsa)
- vegfaa: marker via orthology, IEA based on VEGFA (Hsa)
- vegfab: marker via orthology, IEA based on VEGFA (Hsa)
- vegfc: marker via orthology, IEA based on VEGFC (Hsa)
- vegfd (vascular endothelial growth factor D): marker via orthology, IEA based on VEGFD (Hsa)
- vhl: marker via orthology, IEA based on Vhl (Rno)
- vhll (von Hippel-Lindau tumor suppressor like): marker via orthology, IEA based on Vhl (Rno)
- wif1: implicated via orthology, IEA based on WIF1 (Hsa)
- wnt7ba: marker via orthology, IEA based on WNT7B (Hsa)
- wnt7bb: marker via orthology, IEA based on WNT7B (Hsa)
- xdh: implicated via orthology, IEA based on XDH (Hsa)
- xrcc1: implicated via orthology, IEA based on XRCC1 (Hsa)
- ywhaqa (tyrosine 3-monooxygenase/tryptophan 5-monooxygenase activation protein, theta polypeptide a): marker via orthology, IEA based on SFN (Hsa)
- ywhaqb: marker via orthology, IEA based on SFN (Hsa)
- zgc:101040: implicated via orthology, IEA based on NAT2 (Hsa)
- zgc:103601: implicated via orthology, IEA based on NAT2 (Hsa)
- zgc:158846: marker via orthology, IEA based on Krt5 (Rno)

Further genes annotated to more specific terms (4):
ca2 cahz kdm6a kdm6al
